Gene set: ACY1
Species: Homo sapiens
Database: Harmonizome dataset Pathway Commons Protein-Protein Interactions
Description: aminoacylase 1. This gene encodes a cytosolic, homodimeric, zinc-binding enzyme that catalyzes the hydrolysis of acylated L-amino acids to L-amino acids and an acyl group, and has been postulated to function in the catabolism and salvage of acylated amino acids. This gene is located on chromosome 3p21.1, a region reduced to homozygosity in small-cell lung cancer (SCLC), and its expression has been reported to be reduced or undetectable in SCLC cell lines and tumors. The amino acid sequence of human aminoacylase-1 is highly homologous to the porcine counterpart, and this enzyme is the first member of a new family of zinc-binding enzymes. Mutations in this gene cause aminoacylase-1 deficiency, a metabolic disorder characterized by central nervous system defects and increased urinary excretion of N-acetylated amino acids. Alternative splicing of this gene results in multiple transcript variants. Read-through transcription also exists between this gene and the upstream ABHD14A (abhydrolase domain containing 14A) gene, as represented in GeneID:100526760. A related pseudogene has been identified on chromosome 18. [provided by RefSeq, Nov 2010] (NCBI Entrez Gene Database, 95)
Link: http://www.ncbi.nlm.nih.gov/gene/95
Set type: interacting protein
Association: protein-protein associations from low-throughput or high-throughput protein-protein interaction data
Measurement: association by data aggregation

Genes (12):
APP BBS2 BBS4 BBS7 HNF4A NEDD8 NPM1 POT1 SUMO1 TERF1 TTC1 UBC
